Organism: Homo sapiens
Source: Enrichr library GO Biological Process 2026
Set type: genes annotated to a Gene Ontology biological process
Resource: http://www.geneontology.org/

Genes (9):
- BMPR1A (bone morphogenetic protein receptor type 1A)
- DLL4 (delta like canonical Notch ligand 4)
- ENG (endoglin)
- FOXH1 (forkhead box H1)
- NOTCH1 (notch receptor 1)
- NRG1 (neuregulin 1)
- RBPJ (recombination signal binding protein for immunoglobulin kappa J region)
- TGFB2 (transforming growth factor beta 2)
- TGFBR1 (transforming growth factor beta receptor 1)

Gene list: Ventricular Trabecula Myocardium Morphogenesis (GO:0003222)
